# GOBP_NEURAL_PRECURSOR_CELL_PROLIFERATION

Organism: Homo sapiens
Source: MSigDB 2026.2.Hs, GO biological process

neural precursor cell proliferation

Members (95):
- AKNA (AT-hook transcription factor)
- APPL2 (adaptor protein, phosphotyrosine interacting with PH domain and leucine zipper 2)
- ARHGEF2 (Rho/Rac guanine nucleotide exchange factor 2)
- ARTN (artemin)
- ATF5 (activating transcription factor 5)
- BLOC1S2 (biogenesis of lysosomal organelles complex 1 subunit 2)
- CNTF (ciliary neurotrophic factor)
- CNTFR (ciliary neurotrophic factor receptor)
- CTNNB1 (catenin beta 1)
- CX3CL1 (C-X3-C motif chemokine ligand 1)
- CX3CR1 (C-X3-C motif chemokine receptor 1)
- DCT (dopachrome tautomerase)
- DISC1 (DISC1 scaffold protein)
- DISP3 (dispatched RND transporter family member 3)
- DIXDC1 (DIX domain containing 1)
- DLL4 (delta like canonical Notch ligand 4)
- DOCK7 (dedicator of cytokinesis 7)
- DRD2 (dopamine receptor D2)
- EML1 (EMAP like 1)
- EPHB1 (EPH receptor B1)
- FGF13 (fibroblast growth factor 13)
- FGFR2 (fibroblast growth factor receptor 2)
- FLNA (filamin A)
- FZD3 (frizzled class receptor 3)
- FZD9 (frizzled class receptor 9)
- GATA2 (GATA binding protein 2)
- GDPD2 (glycerophosphodiester phosphodiesterase domain containing 2)
- GNAI2 (G protein subunit alpha i2)
- GRM5 (glutamate metabotropic receptor 5)
- HEATR1 (HEAT repeat containing 1)
- HOOK3 (hook microtubule tethering protein 3)
- ID2 (inhibitor of DNA binding 2)
- INSM1 (INSM transcriptional repressor 1)
- KCNA1 (potassium voltage-gated channel subfamily A member 1)
- KDM1A (lysine demethylase 1A)
- KDM2B (lysine demethylase 2B)
- KIF14 (kinesin family member 14)
- LHX2 (LIM homeobox 2)
- LRP2 (LDL receptor related protein 2)
- LRRK2 (leucine rich repeat kinase 2)
- LYN (LYN proto-oncogene, Src family tyrosine kinase)
- MDK (midkine)
- MELK (maternal embryonic leucine zipper kinase)
- MIOS (meiosis regulator for oocyte development)
- MIR137 (microRNA 137)
- NAP1L1 (nucleosome assembly protein 1 like 1)
- NDUFS2 (NADH:ubiquinone oxidoreductase core subunit S2)
- NES (nestin)
- NF1 (neurofibromin 1)
- NFIB (nuclear factor I B)
- NOTCH1 (notch receptor 1)
- NR2E1 (nuclear receptor subfamily 2 group E member 1)
- NUMB (NUMB endocytic adaptor protein)
- NUMBL (NUMB like endocytic adaptor protein)
- PAFAH1B1 (platelet activating factor acetylhydrolase 1b regulatory subunit 1)
- PCM1 (pericentriolar material 1)
- PDE9A (phosphodiesterase 9A)
- PITX3 (paired like homeodomain 3)
- PLXNB2 (plexin B2)
- PROX1 (prospero homeobox 1)
- PTN (pleiotrophin)
- PTPRZ1 (protein tyrosine phosphatase receptor type Z1)
- RAB10 (RAB10, member RAS oncogene family)
- RACGAP1 (Rac GTPase activating protein 1)
- RASSF10 (Ras association domain family member 10)
- RORA (RAR related orphan receptor A)
- RYK (receptor like tyrosine kinase)
- SBNO1 (strawberry notch homolog 1)
- SHCBP1 (SHC binding and spindle associated 1)
- SHH (sonic hedgehog signaling molecule)
- SHOC2 (SHOC2 leucine rich repeat scaffold protein)
- SIRT2 (sirtuin 2)
- SIX3 (SIX homeobox 3)
- SLC16A2 (solute carrier family 16 member 2)
- SLC39A5 (solute carrier family 39 member 5)
- SLC6A4 (solute carrier family 6 member 4)
- SMARCD3 (SWI/SNF related BAF chromatin remodeling complex subunit D3)
- SOX5 (SRY-box transcription factor 5)
- SPINT1 (serine peptidase inhibitor, Kunitz type 1)
- TAFA1 (TAFA chemokine like family member 1)
- TEAD3 (TEA domain transcription factor 3)
- TGFB1 (transforming growth factor beta 1)
- TMEM14B (transmembrane protein 14B)
- TOX (thymocyte selection associated high mobility group box)
- TRIM3 (tripartite motif containing 3)
- TRIM71 (tripartite motif containing 71)
- TRNP1 (TMF1 regulated nuclear protein 1)
- VEGFA (vascular endothelial growth factor A)
- WDR62 (WD repeat domain 62)
- WNT1 (Wnt family member 1)
- WNT2 (Wnt family member 2)
- WNT3A (Wnt family member 3A)
- WNT5A (Wnt family member 5A)
- WNT7A (Wnt family member 7A)
- ZNF335 (zinc finger protein 335)

Exact source: GO:0061351
